Sclerotinia sclerotiorum: curated Gene Ontology annotations
Source: UniProt-GOA
Evidence codes: ISS sequence or structural similarity

polygalacturonase activity (molecular function, GO:0004650)
- PG1 (Endo-polygalacturonase 1): enables, ISS
